Long Chain 3-Hydroxyacyl-Coa Dehydrogenase Deficiency
Homo sapiens, Harmonizome dataset DisGeNET Gene-Disease Associations

Link: https://www.disgenet.org/browser/0/1/0/C3711645
Set type: disease
Association: gene-disease associations curated from genetic association studies
Measurement: genetic association by data aggregation from genome-wide association and other genetic association studies

Genes (8):
EHHADH, HADHA, HADHB, LPL, MT1B, MTTP, PTEN, SCO2
